Gene set: chickenpox
Species: Homo sapiens
Database: Harmonizome dataset DISEASES Text-mining Gene-Disease Association Evidence Scores
Description: A viral infectious disease that results_in infection located_in skin, has_material_basis_in Human herpesvirus 3, which is transmitted_by direct contact with secretions from the rash, or transmitted_by droplet spread of respiratory secretions. The infection has_symptom anorexia, has_symptom myalgia, has_symptom nausea, has_symptom fever, has_symptom headache, has_symptom sore throat, and has_symptom blisters. (Human Disease Ontology, DOID_8659)
Set type: disease
Association: gene-disease associations from automated text-mining of biomedical literature
Measurement: association by text-mining

Genes (110):
DNAJC28 PROS1 CD4 CD79A CWC15 DPT UNG NKTR RRM1 PCNT CREB3L3 MIR363 LMLN F5 MPLKIP CYP3A5 SH3PXD2B VAPA DMBT1 DARS1 PRAMEF6 HCFC1 TNFRSF1B DARS2 MIR197
PNP FBXO42 CD52 DBT MBP ERAS IMPACT VASP SEPTIN1 PRSS21 IGF2R DCSTAMP CORO1A PCP2 BLVRA ENGASE SAMD11 LTF RAET1E STIL ERVW-1 NIN SERPINC1 IARS1 IL1RN
DFFB IDE IKBKG IFNA1 TMEM51 COX8A PGRMC1 DUT LAMP3 ADH5 HSH2D IL2 NUMA1 ASRGL1 PDGFB XBP1 TNF AIM2 AGR2 AMFR HLA-C CDK11A HTN3 DCLK3 PIDD1
ADA CRP LRBA CD48 EFNB1 CD83 GET4 PRODH MTHFR DSE B3GAT1 M6PR DPYD GNLY HEXA OR10R2 NCAM1 FICD SLC37A4 SIK1 PLAT SARS1 RECQL4 EP300 TF
SLC4A1 HLA-B FBXO17 CIITA ALB IFNGR1 ITGA6 LCK F3 TYRP1
